Extraembryonic cell, Embryo
Mus musculus, CellMarker 2.0

Cell Ontology: CL:0000349
Papers: Tracing the derivation of embryonic stem cells from the inner cell mass by single-cell RNA-Seq analysis. Cell stem cell 2010 (PMID 20452321)
Tissue: Embryo
Condition: normal

Marker genes (2):
- Tpbpa (trophoblast specific protein alpha): single-cell sequencing (PMID 20452321)
- Cdx2 (caudal type homeobox 2): single-cell sequencing (PMID 20452321)
